# thymus primordium (part 4 of 4)

Organism: Mus musculus
Source: Alliance of Genome Resources curated wild-type expression
Aspect: anatomical structure

Genes expressed here, continued:
- Slk: (TS23, RNA in situ) PMID:21267068
- Atf7ip: (TS22, RNA in situ) PMID:10777215
- Chdh: (TS22, RNA in situ) PMID:14681479
- Cxcl10: (TS22, RNA in situ) PMID:14681479; (TS23, RNA in situ) PMID:21267068
- Smarcad1: (TS23, knock-in reporter) PMID:1489724; (TS23, RNA in situ) PMID:1489724
- Inip: (TS23, RNA in situ) PMID:21267068
- Sh3bgrl3: (TS23, RNA in situ) PMID:21267068
- Cish: (TS23, RNA in situ) PMID:21267068
- Tcf7l1: (TS23, RNA in situ) PMID:20932939
- Kdm1b: (TS22, RNA in situ) PMID:14681479
- Acap1: (TS23, RNA in situ) PMID:21267068
- Gltp: (TS23, RNA in situ) PMID:21267068
- Ptprc: (TS23, RNA in situ) PMID:21267068; (TS21, immunohistochemistry) PMID:19164599; 5 more
- Fh1: (TS22, RNA in situ) PMID:14681479
- Pde5a: (TS22, RNA in situ) PMID:14681479
- Pitpnm1: (TS23, RNA in situ) PMID:21267068
- Mid2: (TS22, RNA in situ) PMID:14681479; (TS22, RNA in situ) PMID:10400986
- Urb1: (TS22, RNA in situ) PMID:12466854
- Csk: (TS23, RNA in situ) PMID:21267068
- Gsta2: (TS22, RNA in situ) PMID:14681479
- Tnfrsf1a: (TS22, RT-PCR) PMID:10077625
- Gpr83: (TS23, RNA in situ) PMID:21267068
- Jak1: (TS23, RNA in situ) PMID:21267068
- Pole3: (TS22, RNA in situ) PMID:14681479
- Aebp2: (TS23, RNA in situ) PMID:21267068
- Parp1 (poly (ADP-ribose) polymerase family, member 1): (TS22, RNA in situ) PMID:18069692
- Gcsh (glycine cleavage system protein H (aminomethyl carrier)): (TS22, RNA in situ) PMID:14681479; (TS23, RNA in situ) PMID:21267068
- Il15: (TS23, RT-PCR) PMID:9619371
- Gas5 (growth arrest specific 5): (TS22, RNA in situ) PMID:14681479
- Ephb6: (TS23, western) PMID:12379224; (TS22, RNA in situ) PMID:14681479; 2 more
- Bnip3l (BCL2/adenovirus E1B interacting protein 3-like): (TS23, RNA in situ) PMID:21267068; (TS22, RNA in situ) PMID:14681479
- Nuf2: (TS22, RNA in situ) PMID:14681479
- Foxp3: (TS23, RNA in situ) PMID:20932939
- Stk25: (TS22, RNA in situ) PMID:14681479
- Asl: (TS22, RNA in situ) PMID:14681479
- Armc5: (TS23, RNA in situ) PMID:21267068
- Six1: (TS23, RNA in situ) PMID:20932939; (TS23, RNA in situ) PMID:21267068
- Nfia: (TS22, RNA in situ) PMID:14681479
- Ide: (TS23, RNA in situ) PMID:21267068; (TS22, RNA in situ) PMID:14681479
- Entpd3: (TS22, RNA in situ) PMID:14681479
- Psme2: (TS23, RNA in situ) PMID:21267068
- Cstf3: (TS23, RNA in situ) PMID:21267068
- Spatc1l: (TS22, RNA in situ) PMID:12466854
- Irx2 (Iroquois homeobox 2): (TS23, RNA in situ) PMID:20932939
- Tia1: (TS22, RNA in situ) PMID:8759725; (TS20, RNA in situ) PMID:8759725
- Gtf2e2 (general transcription factor II E, polypeptide 2 (beta subunit)): (TS23, RNA in situ) PMID:21267068
- Fxn: (TS22, RNA in situ) PMID:9241270
- Nkx2-5: (TS23, RNA in situ) PMID:21267068; (TS22, RNA in situ) PMID:14681479
- Pabpc6: (TS23, RNA in situ) PMID:21267068
- Cdh5: (TS22, RNA in situ) PMID:14681479
- Gdnf: (TS23, RT-PCR) PMID:12884298
- Cdca5: (TS22, RNA in situ) PMID:14681479
- Tmem131l: (TS22, RNA in situ) PMID:14681479; (TS22, RNA in situ) PMID:17953485
- Esrra: (TS21, RNA in situ) PMID:9256346; (TS23, RNA in situ) PMID:9256346
- Epcam: (TS23, RNA in situ) PMID:21267068; (TS22, RNA in situ) PMID:14681479
- Slc35d3 (solute carrier family 35, member D3): (TS23, RNA in situ) PMID:21267068
- Ppt1: (TS22, RNA in situ) PMID:14681479; (TS23, RNA in situ) PMID:21267068
- Pax1: (TS22, RNA in situ) PMID:2453291; (TS22, RNA in situ) PMID:18489001; 7 more
- Hsp90aa1: (TS23, RNA in situ) PMID:21267068
- Dnajb6: (TS23, knock-in reporter) PMID:10021343
- Copb2 (COPI coat complex subunit beta 2): (TS23, RNA in situ) PMID:21267068
- Elf3: (TS23, RNA in situ) PMID:20932939
- Eno1: (TS22, RNA in situ) PMID:14681479
- Mapkapk3: (TS23, RNA in situ) PMID:21267068
- Parvg: (TS22, RNA in situ) PMID:14681479; (TS23, RNA in situ) PMID:21267068
- Ring1: (TS23, RNA in situ) PMID:9312051
- Ptcra: (TS21, RT-PCR) PMID:10925280; (TS22, RT-PCR) PMID:10925280; 1 more
- Ikbke: (TS23, RNA in situ) PMID:21267068
- Mccc1: (TS22, RNA in situ) PMID:14681479
- Reg3g: (TS23, RNA in situ) PMID:21681751
- Bub1b: (TS23, RNA in situ) PMID:21267068; (TS22, RNA in situ) PMID:14681479
- Galnt1: (TS22, RNA in situ) PMID:14681479; (TS23, RNA in situ) PMID:21267068
- Map2k2: (TS22, RNA in situ) PMID:14681479; (TS22, RNA in situ) PMID:9149902
- Hbp1: (TS23, RNA in situ) PMID:21267068
- Ppip5k2: (TS23, RNA in situ) PMID:21267068
- Eps8l2: (TS23, RNA in situ) PMID:21267068
- Kif11: (TS22, RNA in situ) PMID:14681479
- Gpr132 (G protein-coupled receptor 132): (TS23, RNA in situ) PMID:21267068
- Eif3m: (TS23, RNA in situ) PMID:10568747
- Ntn4 (netrin 4): (TS22, RNA in situ) PMID:10940631
- Tff3: (TS21, RT-PCR) PMID:17599412; (TS23, RT-PCR) PMID:17599412
- Dhfr: (TS22, RNA in situ) PMID:14681479
- Il10rb: (TS22, RNA in situ) PMID:14681479; (TS22, RNA in situ) PMID:12466854
- Zc3hav1: (TS23, RNA in situ) PMID:21267068; (TS22, RNA in situ) PMID:25391964
- Tcf7: (TS21, RNA in situ) PMID:8223271; (TS23, RNA in situ) PMID:21267068; 1 more
- Abhd1: (TS23, RNA in situ) PMID:21267068
- Pgam2: (TS23, RNA in situ) PMID:21267068; (TS22, RNA in situ) PMID:14681479
- Slc39a1: (TS22, RNA in situ) PMID:14681479; (TS23, RNA in situ) PMID:21267068
- Nrarp: (TS23, RNA in situ) PMID:21267068
- Obox1: (TS23, RNA in situ) PMID:20932939
- Serpina3m: (TS23, RNA in situ) PMID:21267068
- Sart1: (TS23, RNA in situ) PMID:21267068
- Itga4: (TS23, RNA in situ) PMID:8522070; (TS22, RNA in situ) PMID:14681479
- Mtmr1: (TS22, RNA in situ) PMID:14681479
- Eps8l3: (TS22, RNA in situ) PMID:14681479
- Mansc1: (TS22, RNA in situ) PMID:14681479
- Thra: (TS22, RNA in situ) PMID:14681479
- Zfp385a: (TS22, knock-in reporter) PMID:10585558
- Uchl5: (TS23, RNA in situ) PMID:21267068
- H2-M3 (histocompatibility 2, M region locus 3): (TS23, RNA in situ) PMID:21267068
- Peli1 (pellino 1): (TS23, RNA in situ) PMID:21267068
- Cotl1: (TS23, RNA in situ) PMID:21267068
- Vim: (TS22, RNA in situ) PMID:11932925; (TS22, RNA in situ) PMID:14681479
- Wrnip1: (TS23, RNA in situ) PMID:21267068
- Usp25: (TS22, RNA in situ) PMID:12466854; (TS23, RNA in situ) PMID:21267068
- Hes1: (TS23, RNA in situ) PMID:21267068
- Arnt: (TS23, RNA in situ) PMID:12502753; (TS21, RNA in situ) PMID:12502753
- Sucla2: (TS22, RNA in situ) PMID:14681479
- Ctsw: (TS23, RNA in situ) PMID:21267068
- Plcg2: (TS23, RNA in situ) PMID:21267068; (TS22, RNA in situ) PMID:14681479
- Ifngr2: (TS22, RNA in situ) PMID:12466854; (TS22, RNA in situ) PMID:14681479
- Actl6a: (TS23, RNA in situ) PMID:21267068
- Cmtm7 (CKLF-like MARVEL transmembrane domain containing 7): (TS23, RNA in situ) PMID:21267068
- B830012L14Rik: (TS23, RNA in situ) PMID:21706278; (TS21, RNA in situ) PMID:21706278
- Enpp4: (TS23, RNA in situ) PMID:21267068
- Msto1: (TS22, RNA in situ) PMID:14681479
- Fgfr4 (fibroblast growth factor receptor 4): (TS23, RT-PCR) PMID:28336912
- Ltb: (TS21, RT-PCR) PMID:7846035
- Pkp1: (TS23, RNA in situ) PMID:21267068
- Fgfr3: (TS23, RT-PCR) PMID:28336912
- Mvk: (TS22, RNA in situ) PMID:14681479
- Agk: (TS22, RNA in situ) PMID:14681479
- Ptp4a1: (TS22, RNA in situ) PMID:10194868; (TS20, RNA in situ) PMID:10194868
- Bmx: (TS23, RT-PCR) PMID:9373244
- F8: (TS21, immunohistochemistry) PMID:7621877; (TS20, immunohistochemistry) PMID:7621877
- Cdca7: (TS22, RNA in situ) PMID:14681479
- Pla2g7: (TS22, RT-PCR) PMID:19164599
- Mafb: (TS22, RT-PCR) PMID:19164599; (TS23, knock-in reporter) PMID:19164599
- Mtf2 (metal response element binding transcription factor 2): (TS22, RNA in situ) PMID:14681479
- Has3: (TS22, RNA in situ) PMID:14681479; (TS23, RNA in situ) PMID:21267068
- Amd1: (TS23, RNA in situ) PMID:21267068; (TS22, RNA in situ) PMID:14681479
- Rnf181: (TS23, RNA in situ) PMID:21267068
- Gabrd: (TS23, RNA in situ) PMID:21267068
- Slc3a2: (TS23, RNA in situ) PMID:21267068
- Ncor1: (TS22, western) PMID:11030619; (TS23, western) PMID:11030619; 2 more
- Cdo1: (TS22, RNA in situ) PMID:14681479
- Gpd2: (TS22, RNA in situ) PMID:14681479
- Psmc3: (TS22, RNA in situ) PMID:14681479
- Cpm: (TS23, RNA in situ) PMID:21267068
- Cox10: (TS23, RNA in situ) PMID:21267068
- Tfip11 (tuftelin interacting protein 11): (TS23, RNA in situ) PMID:21267068
- Ppme1: (TS23, RNA in situ) PMID:21267068
- Pomp: (TS23, RNA in situ) PMID:21267068
- Riox2: (TS23, RNA in situ) PMID:21267068
- Hoxb4: (TS20, RNA in situ) PMID:2576400
- Fbn1: (TS21, RNA in situ) PMID:7744963
- Rec8: (TS22, RNA in situ) PMID:14681479
- Calcoco1: (TS23, RNA in situ) PMID:21267068
- Trgc1: (TS22, RNA in situ) PMID:11932925
- Pnrc2: (TS23, RNA in situ) PMID:21267068
- Ptgs1: (TS23, immunohistochemistry) PMID:10330429; (TS22, RNA in situ) PMID:14681479; 1 more
- Traf4: (TS22, RNA in situ) PMID:14681479
- Phb2: (TS22, RNA in situ) PMID:14681479
- Etnk1: (TS23, RNA in situ) PMID:21267068
- Slc1a3: (TS23, RNA in situ) PMID:21267068
- Actc1: (TS22, RNA in situ) PMID:14681479
- Vcam1 (vascular cell adhesion molecule 1): (TS23, RNA in situ) PMID:8522070
- Ppp2ca: (TS22, RNA in situ) PMID:14681479
- Cetn3: (TS23, RNA in situ) PMID:21267068
- Ptprcap: (TS23, RNA in situ) PMID:7957956; (TS23, RNA in situ) PMID:21267068
- Inppl1: (TS23, RT-PCR) PMID:10610720
- Anpep (alanyl aminopeptidase, membrane): (TS22, RNA in situ) PMID:14681479
- Gpr101 (G protein-coupled receptor 101): (TS22, RNA in situ) PMID:14681479
- Pou3f1: (TS22, RNA in situ) PMID:14681479
- Cdkn1c: (TS22, RNA in situ) PMID:14681479
- Zbtb7a: (TS23, RNA in situ) PMID:20932939
- Polr1d: (TS22, RNA in situ) PMID:14681479
- Ccn2: (TS21, immunohistochemistry) PMID:10595311; (TS22, immunohistochemistry) PMID:10595311
- Tcrg-J: (TS22, RNA in situ) PMID:11932925
- Exo1: (TS23, RNA in situ) PMID:21267068
- Pld1: (TS22, RNA in situ) PMID:14681479
- Top2a: (TS22, RNA in situ) PMID:14681479
- Parp9: (TS22, RNA in situ) PMID:18069692; (TS23, RNA in situ) PMID:21267068
- Pnp: (TS22, RNA in situ) PMID:14681479; (TS23, RNA in situ) PMID:21267068
- Dgka: (TS23, RNA in situ) PMID:21267068; (TS22, RNA in situ) PMID:14681479
- Cox7a2: (TS22, RNA in situ) PMID:14681479
- Smc3: (TS23, RNA in situ) PMID:21267068; (TS22, RNA in situ) PMID:14681479
- Ackr4: (TS23, RNA in situ) PMID:21267068
- Shh: (TS23, RNA in situ) PMID:10981962; (TS22, RT-PCR) PMID:10981962
- Exosc7: (TS23, RNA in situ) PMID:21267068
- Mlycd: (TS22, RNA in situ) PMID:14681479
- Mrc1: (TS23, immunohistochemistry) PMID:9560474; (TS21, immunohistochemistry) PMID:9560474
- Prkx: (TS22, immunohistochemistry) PMID:15879576
- Lonp1: (TS23, RNA in situ) PMID:21267068
- Tgfb1: (TS23, immunohistochemistry) PMID:9724050; (TS21, immunohistochemistry) PMID:9724050; 2 more
- Dtd1: (TS22, RNA in situ) PMID:14681479
- Dynll2: (TS23, RNA in situ) PMID:21267068
- Zap70: (TS23, RNA in situ) PMID:7553892
- Rab21: (TS23, RNA in situ) PMID:21267068
- Dstn: (TS23, RNA in situ) PMID:21267068
- Ddx5: (TS22, RNA in situ) PMID:14681479
- Ube2t: (TS23, RNA in situ) PMID:21267068
- Epas1: (TS23, RNA in situ) PMID:20932939
- Serpinb6b (serine (or cysteine) peptidase inhibitor, clade B, member 6b): (TS23, RNA in situ) PMID:21267068
- Echdc2 (enoyl Coenzyme A hydratase domain containing 2): (TS22, RNA in situ) PMID:14681479; (TS23, RNA in situ) PMID:21267068
- Bcl2a1d: (TS23, RNA in situ) PMID:21267068; (TS22, RNA in situ) PMID:14681479
- Lap3: (TS22, RNA in situ) PMID:14681479
- Mrps9: (TS23, RNA in situ) PMID:21267068
- Zcchc2: (TS23, RNA in situ) PMID:21267068
- Crls1: (TS22, RNA in situ) PMID:14681479
- Foxp4: (TS23, RNA in situ) PMID:20932939
- Tlr2: (TS23, immunohistochemistry) PMID:20456021
- Snx5: (TS23, RNA in situ) PMID:21267068
- Pex14: (TS22, RNA in situ) PMID:14681479
- Smo: (TS22, RT-PCR) PMID:10981962; (TS23, RNA in situ) PMID:10981962
- Cyb5r4: (TS23, RNA in situ) PMID:21267068
- Grb7: (TS23, RNA in situ) PMID:21267068
- Ppp1r21: (TS23, RNA in situ) PMID:21267068
- Dlk1: (TS22, RNA in situ) PMID:14681479
- Ndufa10: (TS22, RNA in situ) PMID:14681479
- Calm3 (calmodulin 3): (TS22, RNA in situ) PMID:14681479
- Cxxc4: (TS23, RNA in situ) PMID:21267068
- B4galt1 (UDP-Gal:betaGlcNAc beta 1,4- galactosyltransferase, polypeptide 1): (TS22, RNA in situ) PMID:14681479
- Plxnb1: (TS22, RNA in situ) PMID:14681479
- Fabp4: (TS23, RNA in situ) PMID:21267068
- Exoc6: (TS23, RNA in situ) PMID:21267068
- Hnrnpdl: (TS22, RNA in situ) PMID:14681479
- Dll4: (TS20, knock-in reporter) PMID:15923152; (TS23, knock-in reporter) PMID:15923152; 1 more
- Cyp4f13: (TS22, RNA in situ) PMID:14681479
- Grk3: (TS23, RNA in situ) PMID:21267068
- Tmeff1: (TS22, RNA in situ) PMID:14681479
- Agpat3: (TS22, RNA in situ) PMID:14681479
- Plrg1: (TS23, RNA in situ) PMID:21267068
- Nfkbia: (TS23, RNA in situ) PMID:21267068
- Ces1c: (TS22, RNA in situ) PMID:14681479
- Alg2: (TS22, RNA in situ) PMID:14681479
- Atp7b (ATPase, copper transporting, beta polypeptide): (TS23, RNA in situ) PMID:21267068; (TS22, RNA in situ) PMID:14681479
- Gsto2: (TS22, RNA in situ) PMID:14681479
- Tpr: (TS23, RNA in situ) PMID:21267068
- Cic: (TS23, RNA in situ) PMID:20932939
- Tinf2: (TS23, RNA in situ) PMID:21267068
- Hmox2: (TS23, RNA in situ) PMID:21267068; (TS22, RNA in situ) PMID:14681479
- Kdf1: (TS23, RNA in situ) PMID:21267068
- Irag2: (TS23, RNA in situ) PMID:21267068
- Dppa4: (TS23, RNA in situ) PMID:21267068
- Fiz1: (TS23, RNA in situ) PMID:21267068
- Dst: (TS22, RNA in situ) PMID:11514586
- M6pr: (TS21, RNA in situ) PMID:1319896; (TS23, RNA in situ) PMID:1319896
- Timeless: (TS22, RNA in situ) PMID:10963667; (TS22, RNA in situ) PMID:12875843
- Gyg1: (TS22, RNA in situ) PMID:14681479
- Urod: (TS22, RNA in situ) PMID:14681479
- Map3k5: (TS23, RNA in situ) PMID:21267068; (TS22, RNA in situ) PMID:17602894; 1 more
- Acsl4: (TS23, RNA in situ) PMID:21267068; (TS22, RNA in situ) PMID:14681479
- Flnb: (TS23, RNA in situ) PMID:21267068
- Rora: (TS23, RNA in situ) PMID:21267068; (TS22, RNA in situ) PMID:14681479; 1 more
- Dyrk1a: (TS23, RNA in situ) PMID:8975710; (TS22, RNA in situ) PMID:12466854
- Krt15: (TS23, RNA in situ) PMID:21267068
- Ift38: (TS23, RNA in situ) PMID:21267068
- Vars1: (TS22, RNA in situ) PMID:14681479
- Eif2s1: (TS23, RNA in situ) PMID:21267068
- Trp63 (transformation related protein 63): (TS23, RNA in situ) PMID:21267068
- Polr3h: (TS22, RNA in situ) PMID:14681479
- Pdcd11: (TS23, RNA in situ) PMID:21267068
- Cdc42: (TS23, RNA in situ) PMID:21267068
- Eloc: (TS23, RNA in situ) PMID:21267068
- Elf5: (TS23, RNA in situ) PMID:20932939
- Cobll1: (TS23, RNA in situ) PMID:21267068
- Slc5a3: (TS22, RNA in situ) PMID:14681479
- Gbp9: (TS23, RNA in situ) PMID:21267068
- Auts2: (TS22, RNA in situ) PMID:14681479
- Nfe2l2: (TS22, RNA in situ) PMID:14681479
- Apex1: (TS23, RNA in situ) PMID:21267068
- Sod1: (TS23, immunohistochemistry) PMID:18716442; (TS22, RNA in situ) PMID:12466854; 1 more
- Smad4: (TS23, RT-PCR) PMID:12421925
- Bspry (B-box and SPRY domain containing): (TS23, RNA in situ) PMID:21267068
- Psma3: (TS23, RNA in situ) PMID:21267068
- Phf14: (TS23, RNA in situ) PMID:21267068
- Mcm3ap: (TS22, RNA in situ) PMID:12466854
- Etv4: (TS23, RNA in situ) PMID:20932939; (TS21, RNA in situ) PMID:9285689
- Aurkb: (TS22, RNA in situ) PMID:14681479
- Prune2: (TS23, RNA in situ) PMID:21267068
- A130014H13Rik: (TS23, RNA in situ) PMID:21267068
- Alx3: (TS23, RNA in situ) PMID:21267068
- Ndufa2: (TS22, RNA in situ) PMID:14681479
- Cox8a: (TS22, RNA in situ) PMID:14681479
- Ttll12: (TS23, RNA in situ) PMID:21267068
- Gstm1: (TS22, RNA in situ) PMID:14681479; (TS23, RNA in situ) PMID:21267068
- Krt18 (keratin 18): (TS23, RNA in situ) PMID:21267068
- Pank3: (TS22, RNA in situ) PMID:14681479
- Timcc: (TS23, RNA in situ) PMID:21267068
- Zfp422: (TS23, northern) PMID:12952191
- Noc4l (NOC4 like): (TS23, RNA in situ) PMID:21267068
- Atf1: (TS23, RNA in situ) PMID:21267068
- Prkdc: (TS23, RNA in situ) PMID:21267068
- Nudc: (TS22, RNA in situ) PMID:14681479
- Tlcd3a: (TS20, RNA in situ) PMID:11500834; (TS20, RT-PCR) PMID:11500834
- Tgif1: (TS23, RNA in situ) PMID:8901052
- Tnf: (TS23, RT-PCR) PMID:9344502; (TS21, immunohistochemistry) PMID:8911153; 3 more
- Fyn: (TS20, immunohistochemistry); (TS22, RNA in situ) PMID:14681479
- Dcun1d5: (TS23, RNA in situ) PMID:21267068
- Uqcrfs1: (TS22, RNA in situ) PMID:14681479
- Cd24a: (TS22, immunohistochemistry) PMID:10648399
- Gcm2: (TS22, RT-PCR) PMID:21203493; (TS23, RT-PCR) PMID:21203493; 1 more
- Atp5f1d: (TS22, RNA in situ) PMID:14681479
- Gbp6: (TS23, RNA in situ) PMID:21267068
- Atp5pb: (TS22, RNA in situ) PMID:14681479
- Ugp2: (TS22, RNA in situ) PMID:14681479
- Fermt1: (TS23, RNA in situ) PMID:21267068
- Ly75: (TS22, immunohistochemistry) PMID:10648399; (TS23, RNA in situ) PMID:21267068
- Slc36a2: (TS22, RNA in situ) PMID:14681479
- Dusp1: (TS22, RNA in situ) PMID:14681479
- Adh5: (TS22, RNA in situ) PMID:14681479
- St14: (TS23, RNA in situ) PMID:21267068
- Bmpr1a: (TS22, RNA in situ) PMID:14681479; (TS23, RT-PCR) PMID:12421925; 1 more
- Peg12: (TS23, RNA in situ) PMID:21267068
- Lat: (TS23, RNA in situ) PMID:21267068
- Bcl2a1a: (TS23, RT-PCR) PMID:8952545; (TS22, RNA in situ) PMID:14681479; 1 more
- Csnk2a2: (TS23, RNA in situ) PMID:21267068; (TS22, RNA in situ) PMID:14681479
- Gata2: (TS22, RNA in situ) PMID:14681479
- Sdhd: (TS22, RNA in situ) PMID:14681479
- Ranbp2: (TS23, RNA in situ) PMID:21267068
- Dleu2: (TS22, RNA in situ) PMID:15188451
- Irf4: (TS23, RNA in situ) PMID:20932939
- Pcca: (TS22, RNA in situ) PMID:14681479
- Emp3: (TS23, northern) PMID:9204931
- Slc28a1: (TS22, RNA in situ) PMID:14681479; (TS23, RNA in situ) PMID:21267068
- Esd: (TS22, RNA in situ) PMID:14681479
- Grpel1 (GrpE-like 1, mitochondrial): (TS23, RNA in situ) PMID:21267068
- Shox2: (TS23, RNA in situ) PMID:20932939
- Emg1: (TS23, RNA in situ) PMID:20858271; (TS21, RNA in situ) PMID:20858271
- Ptma: (TS22, RNA in situ) PMID:8866647; (TS20, RNA in situ) PMID:8866647
- Haus3: (TS23, RNA in situ) PMID:21267068
- Atp5mc1 (ATP synthase membrane subunit c locus 1): (TS22, RNA in situ) PMID:14681479
- Dusp14: (TS23, RNA in situ) PMID:21267068; (TS22, RNA in situ) PMID:14681479
- Hes3: (TS22, RNA in situ) PMID:9152013
- Lrpap1: (TS23, RNA in situ) PMID:7514554
- Nfatc2: (TS23, RNA in situ) PMID:21267068
- Klk8: (TS22, RNA in situ) PMID:9487112; (TS23, RNA in situ) PMID:21267068; 1 more
- Rrp1b: (TS22, RNA in situ) PMID:12466854
- Cd9: (TS23, RNA in situ) PMID:21267068
- Bok: (TS23, RNA in situ) PMID:9535847
- Zfyve21: (TS23, RNA in situ) PMID:21267068
- Ubd: (TS23, RNA in situ) PMID:21267068
- Mapk6: (TS22, RNA in situ) PMID:14681479
- Atp5mf: (TS22, RNA in situ) PMID:14681479
- Fig4: (TS23, RNA in situ) PMID:21267068
- Trit1: (TS22, RNA in situ) PMID:14681479
- Ctnnbip1: (TS23, RNA in situ) PMID:21267068
- Lsamp: (TS22, RNA in situ) PMID:14681479
- C2cd2: (TS22, RNA in situ) PMID:12466854
- Ripply3 (ripply transcriptional repressor 3): (TS22, RNA in situ) PMID:12466854
- Gpr65: (TS23, RNA in situ) PMID:21267068
- Foxn4: (TS23, RNA in situ) PMID:20932939
- Usp15: (TS23, RNA in situ) PMID:21267068
- Idh3a (isocitrate dehydrogenase 3 (NAD+) alpha): (TS23, RNA in situ) PMID:21267068; (TS22, RNA in situ) PMID:17626619; 1 more
- Apbb1ip: (TS23, RNA in situ) PMID:21267068
- Acaa2: (TS22, RNA in situ) PMID:14681479
- Nme3: (TS21, RNA in situ) PMID:16082520; (TS23, RNA in situ) PMID:12383506; 1 more
- Cldn14: (TS22, RNA in situ) PMID:12466854
- Gpx7: (TS22, RNA in situ) PMID:14681479
- Hoxc10: (TS23, RNA in situ) PMID:20932939
- Spdl1: (TS23, RNA in situ) PMID:21267068
- Eya2: (TS23, RNA in situ) PMID:21267068; (TS20, knock-in reporter) PMID:33715274; 2 more
- Hagh: (TS22, RNA in situ) PMID:14681479
- Obox5: (TS23, RNA in situ) PMID:20932939
- Ywhae: (TS22, RNA in situ) PMID:14681479
- Ano1: (TS22, RNA in situ) PMID:14681479; (TS22, RNA in situ) PMID:18729231
- Atic: (TS22, RNA in situ) PMID:14681479
- Xrcc5: (TS23, RNA in situ) PMID:21267068
- Pitpnb: (TS23, RNA in situ) PMID:21267068
- Fabp5: (TS23, RNA in situ) PMID:21267068
- Tmem14c: (TS23, RNA in situ) PMID:21267068
- Klhl20: (TS23, RNA in situ) PMID:21267068
- Grin3a: (TS23, RNA in situ) PMID:21267068
- Tsc22d1: (TS22, RNA in situ) PMID:14681479
- Acadl (acyl-Coenzyme A dehydrogenase, long-chain): (TS23, RNA in situ) PMID:21267068; (TS22, RNA in situ) PMID:14681479
- Stk38: (TS22, RNA in situ) PMID:14681479
- Vps13a: (TS23, RNA in situ) PMID:21267068
- Ndufb8: (TS22, RNA in situ) PMID:14681479
- Gpr142: (TS20, RNA in situ) PMID:16378626
- Ccl21c: (TS21, RT-PCR) PMID:19923453; (TS23, RT-PCR) PMID:19923453
- Phf11d: (TS23, RNA in situ) PMID:21267068
- Esrp2: (TS23, RNA in situ) PMID:21267068
- Orc5 (origin recognition complex, subunit 5): (TS23, RNA in situ) PMID:21267068
- Mcm5: (TS22, RNA in situ) PMID:14681479
- Dlx1: (TS22, RNA in situ) PMID:14681479
- 1110006E14Rik: (TS23, RNA in situ) PMID:23832304
- Fyb1: (TS23, RNA in situ) PMID:21267068
- Serpine2: (TS23, RNA in situ) PMID:21267068
- Mki67: (TS22, RNA in situ) PMID:14681479
- Ca8: (TS22, RNA in situ) PMID:14681479
- Lhx8: (TS23, RNA in situ) PMID:20932939
- Nup43: (TS23, RNA in situ) PMID:21267068
- Alox5ap: (TS23, RNA in situ) PMID:21267068
- Hoxa3: (TS23, RNA in situ) PMID:20932939
- Tmod3: (TS22, RNA in situ) PMID:14681479
- Cox6a1: (TS22, RNA in situ) PMID:14681479
- Kpna4: (TS22, RNA in situ) PMID:14681479
- Glrb: (TS22, RNA in situ) PMID:14681479
- Rpp30: (TS23, RNA in situ) PMID:21267068
- Prmt1: (TS23, RNA in situ) PMID:21267068
- Papss1: (TS22, RNA in situ) PMID:14681479
- Il18r1: (TS23, RNA in situ) PMID:21267068
- Fjx1: (TS22, RNA in situ) PMID:16145673; (TS20, RNA in situ) PMID:16145673
- Enpp2: (TS21, RNA in situ) PMID:17366625; (TS22, RNA in situ) PMID:14681479
- Ins2: (TS21, RT-PCR) PMID:17599412; (TS23, RT-PCR) PMID:17599412
- Pwwp3a: (TS23, RNA in situ) PMID:21267068
- Uqcr10: (TS22, RNA in situ) PMID:14681479; (TS23, RNA in situ) PMID:21267068
- Sgpl1: (TS22, RNA in situ) PMID:14681479; (TS23, RNA in situ) PMID:21267068; 2 more
- Sema4d: (TS22, RNA in situ) PMID:8969198
- Tcrd: (TS22, RT-PCR) PMID:7614980; (TS22, RT-PCR) PMID:2052354; 1 more
- Efna1: (TS22, RNA in situ) PMID:14681479
- Txnl4a: (TS23, RNA in situ) PMID:21267068
- Aldh1a3: (TS22, RNA in situ) PMID:14681479
- Atp8a1: (TS23, RNA in situ) PMID:21267068; (TS22, RNA in situ) PMID:14681479
- Isg20l2 (interferon stimulated exonuclease gene 20-like 2): (TS23, RNA in situ) PMID:21267068
- Ccser2: (TS23, RNA in situ) PMID:21267068
- Ncapg2: (TS23, RNA in situ) PMID:14729962
- Supt16: (TS23, RNA in situ) PMID:21267068; (TS22, RNA in situ) PMID:14681479
- Bcl11b: (TS22, RNA in situ) PMID:15465497
- Acvr2b: (TS23, RNA in situ) PMID:21267068
- Brd3: (TS23, RNA in situ) PMID:20932939
- Mucl2: (TS21, RT-PCR) PMID:17599412; (TS23, RT-PCR) PMID:17599412
- Tecr: (TS22, RNA in situ) PMID:14681479
- Bsg: (TS23, RNA in situ) PMID:9639355
- Mybbp1a: (TS23, RNA in situ) PMID:21267068; (TS22, RNA in situ) PMID:14681479
- Gpx6: (TS22, RNA in situ) PMID:14681479
- Cox5b-ps: (TS22, RNA in situ) PMID:14681479
- Pcdhg: (TS22, RNA in situ) PMID:14681479
- Son: (TS22, RNA in situ) PMID:12466854; (TS22, RNA in situ) PMID:14681479
- Ptprm: (TS22, RNA in situ) PMID:14681479
- Ghitm: (TS22, RNA in situ) PMID:14681479; (TS23, RNA in situ) PMID:21267068
- Cdca7l: (TS23, RNA in situ) PMID:21267068
- Tmem70: (TS23, RNA in situ) PMID:21267068
- Slfn3 (schlafen 3): (TS22, RNA in situ) PMID:14681479; (TS23, RNA in situ) PMID:21267068
- Suclg1: (TS22, RNA in situ) PMID:14681479
- Krt16 (keratin 16): (TS23, RNA in situ) PMID:21267068
- Dusp16: (TS22, RNA in situ) PMID:14681479
- Dnaaf2: (TS23, RNA in situ) PMID:21267068
- Itsn1: (TS22, RNA in situ) PMID:14681479
- Phox2a: (TS23, RNA in situ) PMID:20932939
- Guk1: (TS22, RNA in situ) PMID:14681479
- Pakap: (TS23, RNA in situ) PMID:21267068
- Dhcr24 (24-dehydrocholesterol reductase): (TS23, RNA in situ) PMID:21267068; (TS22, RNA in situ) PMID:14681479
- Trib1: (TS23, RNA in situ) PMID:21267068
- Cdcp1: (TS23, RNA in situ) PMID:21267068
- Cenph: (TS23, RNA in situ) PMID:21267068
- Arf6 (ARF GTPase 6): (TS23, western) PMID:21069828; (TS23, RNA in situ) PMID:21069828; 1 more
- Ndufs3 (NADH:ubiquinone oxidoreductase core subunit S3): (TS23, RNA in situ) PMID:21267068; (TS22, RNA in situ) PMID:14681479
- Col1a1: (TS21, immunohistochemistry) PMID:36136514
- Cdh1: (TS21, immunohistochemistry) PMID:20043899; (TS22, RNA in situ) PMID:14681479; 2 more
- Anxa11: (TS22, RNA in situ) PMID:14681479
- Gpi1: (TS22, RNA in situ) PMID:14681479
- Maz: (TS22, RNA in situ) PMID:14681479
- Fars2: (TS22, RNA in situ) PMID:14681479
- Btf3: (TS23, RNA in situ) PMID:21267068; (TS22, RNA in situ) PMID:14681479
- Adipor1: (TS23, RNA in situ) PMID:15939384; (TS20, RNA in situ) PMID:15939384
- Cd99l2 (CD99 antigen-like 2): (TS20, RNA in situ) PMID:12706889
- Coro2a (coronin, actin binding protein 2A): (TS23, RNA in situ) PMID:21267068
- Tbc1d10c: (TS23, RNA in situ) PMID:21267068
- S100a10: (TS22, RNA in situ) PMID:14681479; (TS23, RNA in situ) PMID:21267068
- Thy1: (TS23, RNA in situ) PMID:21267068; (TS23, immunohistochemistry) PMID:10330429
- Galnt17: (TS22, RNA in situ) PMID:14681479
- Prkca: (TS22, RNA in situ) PMID:14681479
- Scarb1: (TS23, RNA in situ) PMID:21267068
- Pfkfb3: (TS22, RNA in situ) PMID:14681479
- Ripk3: (TS23, RNA in situ) PMID:21267068
- Slc26a7: (TS23, RNA in situ) PMID:21267068; (TS22, RNA in situ) PMID:14681479
- Sytl3 (synaptotagmin-like 3): (TS23, RNA in situ) PMID:21267068
- Polr1a (polymerase (RNA) I polypeptide A): (TS22, RNA in situ) PMID:14681479
- Cpxm1 (carboxypeptidase X, M14 family member 1): (TS22, RNA in situ) PMID:14681479
- Fat3: (TS23, RNA in situ) PMID:21267068
- D16Ertd472e: (TS23, RNA in situ) PMID:21267068; (TS22, RNA in situ) PMID:14681479
- Slc25a13: (TS23, RNA in situ) PMID:21267068; (TS21, RNA in situ) PMID:10610724
- Nkx2-2: (TS23, RNA in situ) PMID:20932939
- Pfkl: (TS23, RNA in situ) PMID:21267068; (TS22, RNA in situ) PMID:12466854; 2 more
- Cox5b: (TS22, RNA in situ) PMID:14681479
- C1galt1: (TS22, RNA in situ) PMID:14681479; (TS23, RNA in situ) PMID:21267068
- Lmo1: (TS23, RNA in situ) PMID:20932939; (TS23, RT-PCR) PMID:2052354; 1 more
- Pax9: (TS23, RNA in situ) PMID:21267068
- Edaradd: (TS23, RNA in situ) PMID:21267068
- Trappc10: (TS22, RNA in situ) PMID:14681479
- Cux1: (TS22, RNA in situ) PMID:14681479; (TS23, immunohistochemistry) PMID:1363085
- Pdcd6ip: (TS23, RNA in situ) PMID:21267068
- Il4: (TS23, RT-PCR) PMID:9344502; (TS23, RT-PCR) PMID:1649220; 4 more
- Rmp64: (TS23, RNA in situ) PMID:21267068
- Adcy7: (TS22, RNA in situ) PMID:14681479
- Itga11: (TS23, RNA in situ) PMID:21267068
- Nampt: (TS22, RNA in situ) PMID:14681479
- Lad1: (TS23, RNA in situ) PMID:21267068
- Ptpn6: (TS23, RNA in situ) PMID:21267068
- Acaa1a (acetyl-Coenzyme A acyltransferase 1A): (TS22, RNA in situ) PMID:14681479; (TS23, RNA in situ) PMID:21267068
- Ptpn7: (TS23, RNA in situ) PMID:21267068
- Mreg: (TS20, RT-PCR) PMID:11500834; (TS20, RNA in situ) PMID:11500834
- Phgdh (3-phosphoglycerate dehydrogenase): (TS22, RNA in situ) PMID:14681479
- U2af2: (TS23, RNA in situ) PMID:21267068
- Tmtc3: (TS23, RNA in situ) PMID:21267068
- Mak16 (MAK16 homolog): (TS23, RNA in situ) PMID:21267068
- Gli3 (GLI-Kruppel family member GLI3): (TS22, RT-PCR) PMID:10981962
- Vhl: (TS21, RNA in situ) PMID:8521303
- Gsk3b: (TS23, RNA in situ) PMID:21267068
- Hivep3: (TS22, RNA in situ) PMID:12001065; (TS23, RT-PCR) PMID:12001065
- Pttg1ip (pituitary tumor-transforming 1 interacting protein): (TS22, RNA in situ) PMID:12466854
- Angpt2: (TS22, RT-PCR) PMID:19164599
- Fam199x (family with sequence similarity 199, X-linked): (TS23, RNA in situ) PMID:21267068
- Prkci: (TS23, RNA in situ) PMID:15322187; (TS23, RNA in situ) PMID:21267068; 1 more
- Coxfa4: (TS22, RNA in situ) PMID:14681479; (TS23, RNA in situ) PMID:21267068
- Dpy30 (dpy-30, histone methyltransferase complex regulatory subunit): (TS23, RNA in situ) PMID:21267068
- Clec12a: (TS23, RNA in situ) PMID:21267068
- Acp1: (TS22, RNA in situ) PMID:14681479; (TS23, RNA in situ) PMID:21267068
- Adgrg1: (TS23, RNA in situ) PMID:21267068
- Satb1: (TS23, RNA in situ) PMID:21267068; (TS22, RNA in situ) PMID:14681479
- Coro1a: (TS23, RNA in situ) PMID:21267068
- Gpc1: (TS23, RNA in situ) PMID:21267068
- Serinc3: (TS23, RNA in situ) PMID:21267068
- Lasp1: (TS23, RNA in situ) PMID:20932939
- Plxnd1: (TS20, RNA in situ) PMID:18489001
- Hunk: (TS22, RNA in situ) PMID:12466854
- Lck: (TS23, RNA in situ) PMID:21267068
- Adgre1: (TS23, immunohistochemistry) PMID:9560474; (TS21, immunohistochemistry) PMID:9560474
- Phf6: (TS23, RNA in situ) PMID:21267068
- Rfx7 (regulatory factor X, 7): (TS22, RNA in situ) PMID:14681479
- Tceal8: (TS21, RNA in situ) PMID:33100228
- Ptbp3 (polypyrimidine tract binding protein 3): (TS23, RNA in situ) PMID:21267068
- Ccl5: (TS21, RT-PCR) PMID:19923453; (TS23, RT-PCR) PMID:19923453
- Trmt6: (TS23, RNA in situ) PMID:21267068
- Glul: (TS22, RNA in situ) PMID:14681479
- Hells: (TS23, northern) PMID:10781083; (TS23, northern) PMID:8647447; 5 more
- Abcb9: (TS22, RNA in situ) PMID:14681479; (TS23, RNA in situ) PMID:21267068
- Mycl: (TS23, RNA in situ) PMID:8657155
- Mthfs (5, 10-methenyltetrahydrofolate synthetase): (TS22, RNA in situ) PMID:14681479; (TS23, RNA in situ) PMID:21267068
- Galnt18: (TS22, RNA in situ) PMID:14681479
- Erh: (TS22, RNA in situ) PMID:14681479
- Psmb3: (TS23, RNA in situ) PMID:21267068
- Mis18a: (TS22, RNA in situ) PMID:14681479
- Mapk1: (TS22, RNA in situ) PMID:14681479
- Ntan1: (TS22, RNA in situ) PMID:14681479
- Tcra: (TS23, RT-PCR) PMID:7621864; (TS23, northern) PMID:9788744; 2 more
- Copg1: (TS22, RNA in situ) PMID:14681479
- Bin2: (TS23, RNA in situ) PMID:21267068
- Tmem131: (TS23, RNA in situ) PMID:21267068
- Rnaset2b: (TS22, RNA in situ) PMID:14681479; (TS23, RNA in situ) PMID:21267068
- Sat1: (TS22, RNA in situ) PMID:14681479
- Rnf149: (TS22, RNA in situ) PMID:14681479
- Pafah1b2: (TS22, RNA in situ) PMID:14681479
- Prdx6: (TS22, RNA in situ) PMID:14681479; (TS23, RNA in situ) PMID:21267068
- Aatf: (TS22, RNA in situ) PMID:14681479; (TS23, RNA in situ) PMID:21267068
- Cdhr1: (TS23, RNA in situ) PMID:21267068
- Nudt21: (TS22, RNA in situ) PMID:14681479
- Gnpnat1: (TS22, RNA in situ) PMID:14681479
- Srp14: (TS23, RNA in situ) PMID:21267068
- B4galnt1: (TS22, RNA in situ) PMID:14681479; (TS23, RNA in situ) PMID:21267068
- Casp8: (TS23, RNA in situ) PMID:21267068
- Kifc1: (TS22, RNA in situ) PMID:14681479
- Glud1: (TS22, RNA in situ) PMID:14681479
- Spice1 (spindle and centriole associated protein 1): (TS23, RNA in situ) PMID:21267068
- Ganab: (TS22, RNA in situ) PMID:14681479
- Cbx2: (TS23, RNA in situ) PMID:9312051
- Tgfbr1: (TS23, immunohistochemistry) PMID:9879710; (TS22, RNA in situ) PMID:14681479; 1 more
- Ywhah: (TS22, RNA in situ) PMID:14681479
- Rrm2: (TS22, RNA in situ) PMID:14681479

Identifier: EMAPA:17523
Parent terms: is a foregut gland primordium; part of hemolymphoid system
